Organism: Homo sapiens
Source: CellMarker 2.0
Tissue: Brain
Condition: Meningioma

Marker genes (2):
- CTLA4 (cytotoxic T-lymphocyte associated protein 4): reported as CTLA-4; review (PMID 31227506)
- PDCD1 (programmed cell death 1): reported as PD-1; review (PMID 31227506)

Cell type: Exhausted T(Tex) cell, Brain, Meningioma
Cell Ontology: CL:0011025
Papers: Cytotoxic T Cells and their Activation Status are Independent Prognostic Markers in Meningiomas. Clinical cancer research : an official journal of the American Association for 2019 (PMID 31227506)
